negative regulation of cardiac muscle tissue development
Homo sapiens, Gene Ontology annotations

Any process that stops, prevents, or reduces the frequency, rate or extent of cardiac muscle tissue development.

Identifier: GO:0055026
Synonyms: down regulation of cardiac muscle development; down-regulation of cardiac muscle development; downregulation of cardiac muscle development; negative regulation of heart muscle development
Parent terms: is a negative regulation of striated muscle tissue development; is a regulation of cardiac muscle tissue development
Regulates: negatively regulates cardiac muscle tissue development
Aspect: biological process
Evidence codes: IMP mutant phenotype

Genes annotated directly (2):
- FGF3 (fibroblast growth factor 3): involved in, IMP PMID:20702560
- FGF8 (fibroblast growth factor 8): involved in, IMP PMID:20702560
